Gene list: MIGLITOL CTD 00002031
Species: Homo sapiens
Database: Enrichr library DSigDB
Set type: genes related to a drug: targets, kinase assay hits, perturbation signatures and literature links
Resource: http://tanlab.ucdenver.edu/DSigDB/DSigDBv1.0/

Genes (12):
- APLNR (apelin receptor)
- GAA (alpha glucosidase)
- IL1B (interleukin 1 beta)
- IL6 (interleukin 6)
- MRGPRX1 (MAS related GPR family member X1)
- S100A10 (S100 calcium binding protein A10)
- S100A11 (S100 calcium binding protein A11)
- S100A12 (S100 calcium binding protein A12)
- S100A4 (S100 calcium binding protein A4)
- S100A6 (S100 calcium binding protein A6)
- S100A9 (S100 calcium binding protein A9)
- TNF (tumor necrosis factor)
